# Localized adiposity

Organism: Homo sapiens
Source: Enrichr library PheWeb 2019
Set type: genes mapped to variants associated with a trait
Resource: http://pheweb.sph.umich.edu/

Genes (21):
ACYP2, C1orf21, CCSER1, CNBD1, DYSF, GLIS3, HS6ST1, IQSEC1, KCNH7, OR2Y1, OR9G4, PIEZO2, PLPP2, RRM2, SASH1, SMIM14, SRBD1, STOML1, TENM3, TRIM48, UNC80
